Organism: Rattus norvegicus
Source: Gene Ontology annotations
Aspect: molecular function
Evidence codes: IBA biological aspect of ancestor; IMP mutant phenotype

Genes annotated directly (5):
- Hnrnpa3 (heterogeneous nuclear ribonucleoprotein A3): enables, IMP PMID:11886857
- LOC100911361 (heterogeneous nuclear ribonucleoprotein A3-like): enables, IMP PMID:11886857
- LOC120096281 (heterogeneous nuclear ribonucleoprotein A3-like): enables, IMP PMID:11886857
- Sidt1: enables, IBA
- Sidt2: enables, IBA

GO term: RNA transmembrane transporter activity
Enables the transfer of RNA, ribonucleic acid, from one side of a membrane to the other.
Identifier: GO:0051033
Parent terms: is a nucleic acid transmembrane transporter activity
